Organism: Candida albicans SC5314
Source: Gene Ontology annotations
Aspect: molecular function
Evidence codes: IBA biological aspect of ancestor

Genes annotated directly (3):
- CAALFM_C603040CA: enables, IBA
- INP52: enables, IBA
- INP51 (phosphoinositide 5-phosphatase): enables, IBA

GO term: phosphatidylinositol-3,5-bisphosphate 5-phosphatase activity
Catalysis of the reaction: a 1,2-diacyl-sn-glycero-3-phospho-(1D-myo-inositol-3,5-bisphosphate) + H2O = a 1,2-diacyl-sn-glycero-3-phospho-(1D-myo-inositol-3-phosphate) + phosphate.
Identifier: GO:0043813
Synonyms: phosphatidylinositol 3,5-bisphosphate 5-phosphatase activity
Parent terms: is a phosphatidylinositol phosphate 5-phosphatase activity; is a phosphatidylinositol-3,5-bisphosphate phosphatase activity
